Organism: Homo sapiens
Source: MSigDB 2026.2.Hs, GO biological process

Members (13):
- EGR2 (early growth response 2)
- PLXNA3 (plexin A3)
- TFAP2A (transcription factor AP-2 alpha)
- NRP1 (neuropilin 1)
- GDNF (glial cell derived neurotrophic factor)
- TBX1 (T-box transcription factor 1)
- PLXNA4 (plexin A4)
- NRP2 (neuropilin 2)
- ACKR3 (atypical chemokine receptor 3)
- PHOX2A (paired like homeobox 2A)
- SEMA3F (semaphorin 3F)
- SEMA3A (semaphorin 3A)
- PHOX2B (paired like homeobox 2B)

Gene set: GOBP_PARASYMPATHETIC_NERVOUS_SYSTEM_DEVELOPMENT
parasympathetic nervous system development
Exact source: GO:0048486
